Gene list: CORONARY ARTERY ENDOTHELIAL CELL
Species: Homo sapiens
Database: Enrichr library TISSUES Curated 2025
Set type: genes or proteins expressed in a tissue or cell type
Resource: https://tissues.jensenlab.org/Search

Genes (9):
ZNF419, PDSS1, CDCA8, POGLUT2, RPL5, RANBP1, HHIP, EIF3M, MED6
